Organism: Caenorhabditis elegans
Source: Gene Ontology annotations
Aspect: biological process
Evidence codes: IEA electronic annotation

Genes annotated directly (2):
- slc-25A29 (Mitochondrial carnitine/acylcarnitine carrier protein CACL): involved in, IEA
- laat-1 (Lysosomal amino acid transporter 1): involved in, IEA

GO term: L-lysine transmembrane transport
The directed movement of L-lysine across a membrane.
Identifier: GO:1903401
Parent terms: is a L-lysine transport; is a L-alpha-amino acid transmembrane transport
